UDP-xylosyltransferase activity
Macaca mulatta, Gene Ontology annotations

Catalysis of the transfer of a xylosyl group from UDP-xylose to an acceptor molecule.

Identifier: GO:0035252
Parent terms: is a UDP-glycosyltransferase activity; is a xylosyltransferase activity
Child terms with annotated genes: protein xylosyltransferase activity (2); ribitol beta-1,4-xylosyltransferase activity (1); xylosyl alpha-1,3-xylosyltransferase activity (1); EGF-domain serine xylosyltransferase activity (2); UDP-D-xylose:beta-D-glucoside alpha-1,3-D-xylosyltransferase activity (3)
Aspect: molecular function
Evidence codes: IBA biological aspect of ancestor; IEA electronic annotation

Genes annotated directly (3):
- GXYLT2 (glucoside xylosyltransferase 2): enables, IBA; IEA
- POGLUT1 (protein O-glucosyltransferase 1): enables, IBA; IEA
- YAF2 (YY1 associated factor 2): enables, IEA; IBA

Genes annotated directly: enables, IEA (5):
- GXYLT1 (glucoside xylosyltransferase 1)
- LARGE1 (LARGE xylosyl- and glucuronyltransferase 1)
- LARGE2 (LARGE xylosyl- and glucuronyltransferase 2)
- POGLUT2 (protein O-glucosyltransferase 2)
- XXYLT1 (xyloside xylosyltransferase 1)

Further genes annotated to more specific terms (4):
EXPH5, RXYLT1, XYLT1, XYLT2
